# cfa-miR-487b

Organism: Canis lupus familiaris
Source: miRDB v6.0
Method: targets predicted by MirTarget, scored from 50 to 100; a score above 80 is most likely real

Predicted targets, score 80 to 90 (3):
NSMF TMEM204 ABTB2
